GW855857
Homo sapiens, Probes & Drugs

Targets (15):
- ACVR1B (activin A receptor type 1B): inhibitor; biochemical pActivity 9.3
- CIT (citron rho-interacting serine/threonine kinase): inhibitor; biochemical pActivity 5.95
- CSNK1D (casein kinase 1 delta): inhibitor; biochemical pActivity 6.05
- CSNK1E (casein kinase 1 epsilon): inhibitor; biochemical pActivity 5.92
- MAP4K2 (mitogen-activated protein kinase kinase kinase kinase 2): inhibitor; biochemical pActivity 5.79
- MAPK14 (mitogen-activated protein kinase 14): inhibitor; biochemical pActivity 5.83
- NLK (nemo like kinase): inhibitor; biochemical pActivity 5.97
- PKN3 (protein kinase N3): inhibitor; biochemical pActivity 7.12
- PRKD1 (protein kinase D1): inhibitor
- PRKD2 (protein kinase D2): inhibitor; biochemical pActivity 8.47
- PRKD3 (protein kinase D3): inhibitor; biochemical pActivity 8.17
- RIPK2 (receptor interacting serine/threonine kinase 2): inhibitor; biochemical pActivity 6.23
- TESK2 (testis associated actin remodelling kinase 2): inhibitor; biochemical pActivity 5.87
- TGFBR1 (transforming growth factor beta receptor 1): inhibitor; biochemical pActivity 8.97; cellular pActivity 7.31
- TGFBR2 (transforming growth factor beta receptor 2): inhibitor; biochemical pActivity 6.07
